GO term: translation elongation factor activity
Species: Candida parapsilosis CDC317
Database: Gene Ontology annotations
Description: Functions in chain elongation during polypeptide synthesis at the ribosome.
Identifier: GO:0003746
Parent terms: is a translation factor activity
Aspect: molecular function
Evidence codes: IEA electronic annotation

Genes annotated directly: enables, IEA (4):
- CAM1 (translation elongation factor EF1B gamma)
- CAM1-1 (Cam1-1p)
- CPAR2_801870 (uncharacterized protein)
- EFB1 (translation elongation factor 1 subunit beta)
